pediatric AIDS
Homo sapiens, DisGeNET, all sources

UMLS: C0237967
Class: Disease or Syndrome

Score below 0.1, mostly text-mined (8):
- S100B (S100 calcium binding protein B)
- CCR5 (C-C motif chemokine receptor 5)
- NOS2 (nitric oxide synthase 2)
- ABCB1 (ATP binding cassette subfamily B member 1)
- CXCL12 (C-X-C motif chemokine ligand 12)
- CUL5 (cullin 5)
- TBC1D9 (TBC1 domain family member 9)
- APOBEC3G (apolipoprotein B mRNA editing enzyme catalytic subunit 3G)
